Organism: Escherichia coli K-12
Source: Gene Ontology annotations
Aspect: molecular function
Evidence codes: IBA biological aspect of ancestor; IDA direct assay; IEA electronic annotation

Genes annotated directly (1):
- eco (serine protease inhibitor ecotin): enables, IDA (has input UniProtKB:O00187) PMID:35483450; IDA (has input UniProtKB:P48740-1) PMID:35483450; IDA (has input UniProtKB:P48740-2) PMID:35483450; IDA PMID:6411724; 2 more

GO term: serine-type endopeptidase inhibitor activity
Binds to and stops, prevents or reduces the activity of a serine-type endopeptidase.
Identifier: GO:0004867
Parent terms: is a endopeptidase inhibitor activity
